Organism: Homo sapiens
Source: Harmonizome dataset GAD Gene-Disease Associations
Set type: disease
Association: gene-disease associations curated from genetic association studies
Measurement: genetic association by data aggregation from genome-wide association and other genetic association studies

Genes (204):
IL27RA, IL4R, IL9, IL24, CXCL5, CD209, CXCR2, IL20, GZMA, IKBKB, C3, CCL8, CD86, IL21, CHUK, IL23R, NCF2, CCL1, TGFBR1, SFTPC, TNFRSF1B, CXCL9, IL1R1, CD14, CCL24,
CCL19, IL3, TGFB2, FCER1A, NGF, IL10, IFNA2, PECAM1, IL12A, SOCS2, CCL28, TACR2, ITGB2, TNF, JAK2, IRF1, CXCL13, IL5, IRF9, IL6R, MUC4, STAT1, CCL13, CCL11, HAVCR2,
TLR10, TAC1, PF4, IL16, LTF, IL17RA, HNMT, TLR2, JAK1, TLR8, TLR1, GATA3, CCL14, NOS2, CYSLTR1, IL9R, IL26, MUC5AC, CCL25, CSF2, VIP, MS4A2, CCL5, C5, IRAK4,
TAP2, MUC7, TBX21, CXCL1, IFNA1, MBL2, CCR2, IFNA13, CTLA4, FOS, IL1R2, IL7, CCL26, CYBA, IFNGR2, CCL22, SFTPB, PTGS2, ARG1, IL13RA2, ADAM33, TNFRSF1A, CASP1, LTA, IL2RA,
GNLY, IFNAR2, IL10RB, IL11, CCR5, CHIA, CCL15, IL2RG, FCER2, HAVCR1, MUC5B, TLR3, TAP1, TLR7, SCGB1A1, IL12RB1, TLR9, CCL17, CSF3R, NOD2, SFTPD, TYK2, CD40LG, NPSR1, IL1A,
ICAM1, TLR6, IL5RA, CCL7, CCL27, PPBP, DPP10, IL2RB, TACR3, IL12B, IL1B, STAT3, CXCL2, PHF11, IRF3, STAT4, HDC, CCL23, CXCL3, NR3C1, CCL2, IFNG, IFNA14, IL13, IL13RA1,
IFNAR1, CD28, IL4, CCL16, CCL4, IL19, IL10RA, IL18, IL6, TLR5, IL1RN, CXCL6, MUC1, CCR3, ELP1, IL22, CD80, VCAM1, NFKB2, IL17A, NGFR, NFKBIA, CCL18, STAT5A, IL15RA,
TGFB1, IFNA6, SOCS3, CXCL16, FOXP3, EDN1, IL2, GZMB, IRF5, CXCR3, PSMB8, ADRB2, STAT6, IL12RB2, NOS1, IL18R1, CXCL8, PRF1, ALOX5, SELL, TLR4, IL15, IFNA8, CXCL14, CDH1,
IL27, CD40, MUC2, CSF3

Gene list: asthma; bronchiolitis, viral; respiratory syncytial virus infections
disease cluster belonging to disease group infection (Genetic Association Database)
